Rhinovirus C capsid protein VP3
Homo sapiens, Enrichr library Virus-Host PPI P-HIPSTer 2020

Set type: human proteins that interact, or are predicted to interact, with a virus or viral protein
Resource: http://phipster.org/

Genes (25):
SRC EP300 YWHAH YWHAZ CFHR4 CSNK2A1 STAT3 FLNA BRCA1 CFHR2 BAG3 FN1 GRB2 YWHAE NPM1 FBLN7 CSMD2 YWHAG YWHAB ICAM1 VCAM1 STAT1 CD55 YWHAQ SRPX
